Organism: Danio rerio
Source: FishEnrichr library GO Biological Process GeneRIF
Set type: genes linked to the term through PubMed papers that mention both

Genes (13):
pnrc2, mib1, dyrk2, vegfaa, etv4, etsrp, crebbp, pitx2, wnt8a, etv5a, dkk1b, tdgf1, chrd

Gene set: regulation of somitogenesis (GO:0014807)
